Organism: Candidozyma auris
Source: Gene Ontology annotations
Aspect: biological process
Evidence codes: IEA electronic annotation

Genes annotated directly: acts upstream of or within, IEA (8):
B9J08_004596, B9J08_005013, B9J08_004166, B9J08_005411, B9J08_004262, B9J08_002497, MEC3, MEC1

GO term: mitotic intra-S DNA damage checkpoint signaling
A mitotic cell cycle checkpoint that slows DNA synthesis in response to DNA damage by the prevention of new origin firing and the stabilization of slow replication fork progression.
Identifier: GO:0031573
Synonyms: intra-S DNA damage checkpoint; mitotic intra-S DNA damage checkpoint; signal transduction involved in intra-S DNA damage checkpoint
Parent terms: is a mitotic DNA damage checkpoint signaling
